# ICD10:D68

Organism: Homo sapiens
Source: DISEASES (Jensen lab), knowledge channel; confidence from 1 to 5

Genes annotated directly: confidence 5, MedlinePlus (7):
- F5 (coagulation factor V)
- F7 (coagulation factor VII)
- F10 (coagulation factor X)
- F11 (coagulation factor XI)
- F13B (coagulation factor XIII B chain)
- VWF (von Willebrand factor)
- F13A1 (coagulation factor XIII A chain)
